Organism: Rattus norvegicus
Source: Alliance of Genome Resources disease annotations
Evidence codes: IEA electronic annotation

Associated genes (1):
- Itpr1 (inositol 1,4,5-trisphosphate receptor, type 1): implicated via orthology, IEA based on ITPR1 (Hsa)

Disease: spinocerebellar ataxia 15
An autosomal dominant cerebellar ataxia that is characterized by progressive ataxia, nystagmus, dysarthria and dysphagia, has material basis in mutation in the ITPR1 gene.
Identifier: DOID:0050965
Synonyms: SCA15; SCA16; spinocerebellar ataxia 16; spinocerebellar ataxia type 15; spinocerebellar ataxia type 15/16; spinocerebellar ataxia type 16
Parent terms: is a autosomal dominant cerebellar ataxia
